GO term: regulation of p38MAPK cascade
Species: Bos taurus
Database: Gene Ontology annotations
Description: Any process that modulates the frequency, rate or extent of p38MAPK cascade.
Identifier: GO:1900744
Synonyms: regulation of p38 cascade; regulation of p38 MAPK cascade
Parent terms: is a regulation of MAPK cascade
Regulates: regulates p38MAPK cascade
Child terms with annotated genes: positive regulation of p38MAPK cascade (14); negative regulation of p38MAPK cascade (5)
Aspect: biological process
Evidence codes: IEA electronic annotation

Genes annotated directly (3):
- AGER (advanced glycosylation end-product specific receptor): involved in, IEA
- PHLPP1 (PH domain and leucine rich repeat protein phosphatase 1): involved in, IEA
- DAB2IP (DAB2 interacting protein): involved in, IEA

Further genes annotated to more specific terms (18):
- A0AAA9TJD5
- BMP4 (bone morphogenetic protein 4)
- CYLD (CYLD lysine 63 deubiquitinase)
- DSC2 (desmocollin 2)
- DSG3 (desmoglein 3)
- DUSP1 (dual specificity phosphatase 1)
- DUSP10 (dual specificity phosphatase 10)
- GADD45A (growth arrest and DNA damage inducible alpha)
- GADD45B (growth arrest and DNA damage inducible beta)
- GADD45G (growth arrest and DNA damage inducible gamma)
- GDF6 (growth differentiation factor 6)
- HAND2 (heart and neural crest derivatives expressed 2)
- LEP (leptin)
- MAP3K4 (mitogen-activated protein kinase kinase kinase 4)
- PTPN22 (protein tyrosine phosphatase non-receptor type 22)
- RELL1 (RELT like 1)
- RELL2 (RELT like 2)
- ZC3H12A (zinc finger CCCH-type containing 12A)
